Organism: Candidozyma auris
Source: Gene Ontology annotations
Aspect: molecular function
Evidence codes: IEA electronic annotation

Genes annotated directly (3):
- B9J08_005460: enables, IEA
- CJI97_003798: enables, IEA
- CJI97_005543: enables, IEA

GO term: tetrahydrofolylpolyglutamate synthase activity
Catalysis of the reaction: ATP + tetrahydrofolyl-(Glu)(n) + L-glutamate = ADP + phosphate + tetrahydrofolyl-(Glu)(n+1).
Identifier: GO:0004326
Synonyms: folylpolyglutamate synthase activity
Parent terms: is a acid-amino acid ligase activity
